# pulmonary emphysema

Organism: Homo sapiens
Source: Harmonizome dataset DISEASES Text-mining Gene-Disease Association Evidence Scores
Set type: disease
Association: gene-disease associations from automated text-mining of biomedical literature
Measurement: association by text-mining

Genes (135):
SERPINA1 ELANE MMP12 KL CDIPT CELA2B LTBP4 CTSG SFTPD ELN MAN1C1 MMP9 ATP6V1D CTSS SNRPF SERPINB1 FBN1 SESN2 AMOTL1 FBLN5 BLOC1S6 MGAT5B MMP1 MYO1D FGF23
EFEMP2 RGN CTSL BICD1 HS6ST2 NOX3 PGF MPO ADRA1D HMOX1 ITGB6 HS6ST1 MAFB ALB TRPV5 FN1 DHX15 TIMP1 SFTPC LAX1 MMP2 ZNF79 SERPINE2 SLC2A10 SERPINA5
FGF7 CSHL1 PLAGL2 CCL2 CCL20 WDHD1 CASP3 MAP1LC3B FUT8 SMARCAL1 LBR WWTR1 TLR4 SLPI MMP14 GUSB CYP2A6 IREB2 MAN2B1 FLT1 CDT1 CXCL1 DYNLL1 MSRA TIMP2
ALYREF CELA1 CXCL5 EPHX1 BLVRA LY96 CTSE CXCL2 PIM3 SLC34A1 TNF TGFB1 CCR6 MAF MMP8 FGF2 HHIP VEGFA WDFY2 PLCH2 LTA4H MMP7 ATP6V0A2 SIRT1 CRABP1
TIRAP SMAD2 GPX2 DNTT ITIH4 PRDM2 NOS3 CRABP2 BCO1 AZU1 CCL3 DCN CADM1 CDC6 ABHD2 ECI1 CXCL8 CST4 DNM1L CAT HBA2 CHRNA3 GSTM3 BAX PCNA
HES5 IL2RA MUC1 PROX1 NELFCD ABCC8 IL10 CP HBA1 HRAS
